cranioectodermal dysplasia 3
Xenopus laevis, Alliance of Genome Resources disease annotations

A cranioectodermal dysplasia that has material basis in homozygous mutation in the IFT43 gene on chromosome 14q24.

Identifier: DOID:0080805
Synonyms: CED3
Parent terms: is a cranioectodermal dysplasia
Evidence codes: IEA electronic annotation

Associated genes (1):
- ift43.L (intraflagellar transport 43 L homeolog): implicated via orthology, IEA based on IFT43 (Hsa)
